# photosensitive trichothiodystrophy 1

Organism: Drosophila melanogaster
Source: Alliance of Genome Resources disease annotations
Evidence codes: IEA electronic annotation

A photosensitive trichothiodystrophy that has material basis in homozygous or compound heterozygous mutation in the ERCC2 gene on chromosome 19q13.32.

Associated genes (1):
- Xpd (Xeroderma pigmentosum D): implicated via orthology, IEA based on ERCC2 (Hsa)

Identifier: DOID:0111873
Synonyms: Congenital Ichthyosis with Trichothiodystrophy; ICHTHYOSIFORM ERYTHRODERMA WITH HAIR ABNORMALITY AND MENTAL AND GROWTH RETARDATION; trichothiodystrophy type 1; TTD1; TTDP
Parent terms: is a autosomal recessive disease; is a intellectual disability; is a ichthyosis; is a ectodermal dysplasia; is a photosensitive trichothiodystrophy; is a nail disease; is a hair disease
